type 2 galanin receptor binding
Gallus gallus, Gene Ontology annotations

Binding to a type 2 galanin receptor.

Identifier: GO:0031765
Parent terms: is a galanin receptor binding
Aspect: molecular function
Evidence codes: IEA electronic annotation

Genes annotated directly (1):
- GAL (galanin and GMAP prepropeptide): enables, IEA
